Organism: Homo sapiens
Source: Harmonizome dataset HPO Gene-Disease Associations
Set type: phenotype
Association: gene-phenotype associations by mapping disease genes to disease phenotypes
Measurement: association by data aggregation

Genes (9):
- CSF1R (colony stimulating factor 1 receptor)
- MAPT (microtubule associated protein tau)
- ATP1A3 (ATPase Na+/K+ transporting subunit alpha 3)
- SLC19A3 (solute carrier family 19 member 3)
- TBP (TATA-box binding protein)
- FTL (ferritin light chain)
- SLC9A6 (solute carrier family 9 member A6)
- GRN (granulin precursor)
- CHMP2B (charged multivesicular body protein 2B)

Gene set: mutism
A speech disorder that involves a complete inability to speak. (Human Disease Ontology, DOID_4189)
Link: http://compbio.charite.de/hpoweb/showterm?id=HP:0002300
